# DYRK3 (dual specificity tyrosine phosphorylation regulated kinase 3)

Organism: Homo sapiens
Source: KEA3, GTEx.coexp library
Content: genes co-expressed with the kinase across GTEx samples

Co-expressed genes (300):
RNF148, ABHD1, DNAJB3P, KIF2C, ACRBP, GKAP1, KDM4D, LRRIQ3, DNAJC5B, C1orf94, CNBD2, PIH1D2, CT62, LEKR1, CIMAP1C, TBC1D21, GK3, CALR3, MORC2-AS1, ACRV1, SUN5, SUN3, RBMXL2, SPATS1, ZPBP,
IZUMO2, SHCBP1L, RPL10L, CFAP53, CSMD2-AS1, TSBP1, CATSPERZ, GAPDHS, CCT6B, FAM186B, CATSPERT, CFAP184, RNF126P1, TSGA13, KCNU1, ANKRD7, LINC00635, CHCT1, SPATA17, REC114, SAXO1, NUP155, KLHL10, FSCB, ROPN1,
TSSK4, EFCAB6, IZUMO4, RGSL1, CIMIP4, MCHR2-AS1, ADAM29, C1orf56, RGS22, PRPS1L1, DRC10, LYZL2, ZPBP2, DNAAF3, LRRC18, SPA17, CCDC83, SLC6A16, ADAM2, DYNLRB2, SMAD1-AS2, ASB17, SPATA46, SPATA9, KIF9,
SPATA24, PFN4, NKAPL, YBX2, LINC00301, FAM228A, CCDC136, KRABD1, SLC9B1, PDCL2, PRKACG, ADAM32, MEX3C, ADAM18, EQTN, LYAR, PHACTR2-AS1, USP29, BRDT, TUBG1, SPESP1, ACR, TTLL5, SPATA4, CCDC42,
DDX20, RSPH6A, TMEM202, RGPD4-DT, LEF1-AS1, TEX30, SPATA31F1, PPM1G, LYZL1, DYDC1, MRGBP, TTLL13, CCDC87, ZNRF4, LINC00927, TMEM225B, ERICH6, FAM221B, PAPOLB, NT5C1B, LINC00658, CATSPERD, MLF1, TSACC, GTSF1,
ROPN1B, TEX38, TBL2, FAM217A, TMPRSS12, ADAD1, UBE2U, RPGRIP1, PRSS54, C16orf90, C16orf95, COIL, KIF2B, DDI1, CCDC27, DNAAF8, ODF2, CAGE1, CDKN3, SPACA1, CFAP95-DT, EID3, TMCO2, TEX55, IQUB,
SYCE3, FAM81B, AKR1E2, SPATA19, CABYR, LINC01815, CCDC62, RNF113B, CASC16, TMCO5A, SOX30, CCDC116, C9orf153, SMG7-AS1, HSF2BP, C4orf17, COX8C, LYZL4, CT75, TCP10L, DEUP1, PGK2, AKAP3, CCDC169, ACTL7B,
RNF32, TMEM270, GARIN1B, SPATA31G1, LINC00347, TULP2, IHO1, RIBC2, OPN5, INSL6, BPIFA3, ZFAND4, SPATA22, LINC01304, MROH2B, PDHA2, IGSF11-AS1, ELP5, TBATA, DAB1-AS1, ZC2HC1C, CCDC158, SPACA4, SAMD15, MAEL,
AGBL5, PIPSL, CETN1, LRIT1, CCDC89, ROPN1L, PPP1R2B, IL13, YBX1, MARCHF11, FTMT, SLIT2-IT1, DNAJC5G, GLB1L, PPP3R2, CDIPTOSP, LRWD1, AURKC, HSF5, ADAM30, BOD1L2, MARCHF10, ERICH2, SPMIP4, ZBTB20,
ST7-OT4, NUTM1, CCER1, TCP11, PLCZ1, CLGN, KRT18P55, TTC29, ZC3H14, FNDC11, CMTM2, ALKBH7, SEPTIN12, UBQLN3, GGN, LINC01539, FAM170A, CFAP210, RUVBL2, MIR663AHG, GPR135, GK2, C9orf43, FBXO24, RPL39L,
SPACA7, CCDC182, UBE2L5, DRC7, LDHC, CCIN, TEX35, ODAD4, TPD52L3, TKTL2, FANCD2OS, LRRC36, DSCR8, LARGE-AS1, CRISP2, PABPC3, MISFA, LINC01191, TEKT3, SPATA16, CCDC185, LINC02901, SPINK2, ZC3H11D, HDGFL1,
TSGA10, GTF2A2, NUP210L, CCDC110, TEX56P, CFAP97D1, ACTL7A, LINC01095, WDR87, LINC02583, C1orf185, TUBB4B, CFAP206, FLACC1, ODAD2, C11orf65, SPDYA, LINC00690, LCA5L, ACTRT3, PHF7, NDUFAF3, SLCO6A1, BTG4, SSMEM1
